Transcription factor: RBM14 (RNA binding motif protein 14)
Species: Homo sapiens
Database: TransmiR v3, ChIP-seq

Level 1: binding at a predicted promoter (11):
- hsa-mir-6724-2
- hsa-mir-3648-2
- hsa-mir-3648-1
- hsa-mir-6724-4
- hsa-mir-3143
- hsa-mir-10396b
- hsa-mir-6724-1
- hsa-mir-3190
- hsa-mir-6724-3
- hsa-mir-10401
- hsa-mir-10396a

Level 2: binding at a promoter supported by high-throughput data (1):
hsa-mir-4485
